Organism: Homo sapiens
Source: Rat Genome Database disease ontology annotations
Evidence codes: IAGP association of genotype and phenotype

Genes annotated directly (1):
- TRPM3 (transient receptor potential cation channel subfamily M member 3): IAGP from ClinVar; IAGP from OMIM; IAGP from ClinVar PMID:25741868

Disease: NEURODEVELOPMENTAL DISORDER WITH HYPOTONIA, DYSMORPHIC FACIES, AND SKELETAL ANOMALIES, WITH OR WITHOUT SEIZURES
This disease is characterized by skeletal anomalies, global developmental delay with delayed or absent walking, moderate to severely impaired intellectual development, and poor or absent speech acquisition.
Identifier: DOID:9005266
Synonyms: NEDFSS
Parent terms: is a Facies; is a Neurodevelopmental Disorders; is a Musculoskeletal Abnormalities; is a Muscle Hypotonia
